Organism: Macaca mulatta
Source: Gene Ontology annotations
Aspect: biological process
Evidence codes: IBA biological aspect of ancestor; IEA electronic annotation

Genes annotated directly (3):
- ABCA1 (ATP binding cassette subfamily A member 1): involved in, IEA; IBA
- APOA5 (apolipoprotein A5): involved in, IBA
- SPNS1 (SPNS lysolipid transporter 1, lysophospholipid): involved in, IBA

Genes annotated directly: involved in, IEA (4):
- ABCA12 (ATP binding cassette subfamily A member 12)
- ABCG1 (ATP binding cassette subfamily G member 1)
- APOA2 (apolipoprotein A2)
- APOC1 (apolipoprotein C1)

Genes annotated directly: involved in, IBA; IEA (4):
ABCA7, APOA1, APOA4, APOE

GO term: phospholipid efflux
The directed movement of a phospholipid out of a cell or organelle.
Identifier: GO:0033700
Synonyms: phospholipid export
Parent terms: is a phospholipid transport
